3-methylglutaconic aciduria
Homo sapiens, Rat Genome Database disease ontology annotations

An organic acidemia that is characterized by elevated levels of 3-methylglutaconic acid and 3-methylglutaric acid in the urine.

Identifier: DOID:0060336
Synonyms: 3mga (3-Methylglutaconic Aciduria)
Parent terms: is a organic acidemia
Child terms with annotated genes: Barth syndrome (3); 3-methylglutaconic aciduria type 8 (1); 3-methylglutaconic aciduria type 9 (1); 3-methylglutaconic aciduria type 5 (1); 3-methylglutaconic aciduria with deafness, encephalopathy, and Leigh-like syndrome (1); 3-methylglutaconic aciduria type 1 (1); 3-methylglutaconic aciduria type 7 (2); 3-methylglutaconic aciduria type 3 (2)
Evidence codes: IAGP association of genotype and phenotype

Genes annotated directly (5):
- YME1L1 (YME1 like 1 ATPase): IAGP from ClinVar
- CLPB (ClpB family mitochondrial disaggregase): IAGP from ClinVar
- POLG (DNA polymerase gamma, catalytic subunit): IAGP from ClinVar PMID:16621917
- ECHS1 (enoyl-CoA hydratase, short chain 1): IAGP from ClinVar PMID:25741868
- DNAJC19 (DnaJ heat shock protein family (Hsp40) member C19): IAGP from ClinVar PMID:25741868

Further genes annotated to more specific terms (10):
- MEST (mesoderm specific transcript)
- AUH (AU RNA binding methylglutaconyl-CoA hydratase)
- FKBP1A (FKBP prolyl isomerase 1A)
- HTRA2 (HtrA serine peptidase 2)
- SERAC1 (serine active site containing 1)
- TIMM50 (translocase of inner mitochondrial membrane 50)
- TAFAZZIN (tafazzin, phospholipid-lysophospholipid transacylase)
- OPA3 (outer mitochondrial membrane lipid metabolism regulator OPA3)
- OPA1 (OPA1 mitochondrial dynamin like GTPase)
- ARV1 (ARV1 fatty acid homeostasis modulator)
